circulating
Homo sapiens, miEAA, miRandola mature

microRNAs (418):
hsa-miR-380-5p, hsa-miR-339-3p, hsa-miR-524-5p, hsa-miR-95-3p, hsa-miR-331-3p, hsa-miR-192-5p, hsa-miR-210-3p, hsa-miR-628-3p, hsa-miR-517a-3p, hsa-miR-18a-5p, hsa-miR-125a-5p, hsa-miR-198, hsa-miR-337-5p, hsa-miR-559, hsa-miR-185-5p, hsa-miR-501-3p, hsa-miR-193b-5p, hsa-miR-149-5p, hsa-miR-339-5p, hsa-miR-636, hsa-miR-574-5p, hsa-miR-495-3p, hsa-miR-142-3p, hsa-miR-431-5p, hsa-miR-155-5p,
hsa-miR-508-5p, hsa-let-7d-5p, hsa-miR-148a-3p, hsa-miR-128-3p, hsa-miR-548b-5p, hsa-miR-524-3p, hsa-miR-345-5p, hsa-miR-769-3p, hsa-miR-99b-5p, hsa-miR-181c-5p, hsa-miR-324-5p, hsa-miR-16-5p, hsa-let-7a-3p, hsa-miR-144-3p, hsa-miR-892b, hsa-miR-601, hsa-miR-190b-5p, hsa-miR-193a-5p, hsa-miR-526a-5p, hsa-miR-208b-3p, hsa-miR-130b-3p, hsa-miR-138-5p, hsa-miR-1272, hsa-miR-199b-5p, hsa-miR-33b-5p,
hsa-miR-145-3p, hsa-miR-1266-5p, hsa-miR-24-3p, hsa-miR-489-3p, hsa-miR-20a-3p, hsa-miR-548a-3p, hsa-miR-1260a, hsa-miR-625-3p, hsa-miR-603, hsa-miR-657, hsa-miR-431-3p, hsa-miR-576-5p, hsa-miR-150-5p, hsa-let-7i-5p, hsa-miR-34c-5p, hsa-miR-152-3p, hsa-miR-642a-5p, hsa-miR-512-3p, hsa-miR-301b-3p, hsa-miR-584-5p, hsa-miR-23a-3p, hsa-miR-379-5p, hsa-miR-497-5p, hsa-miR-593-5p, hsa-miR-188-3p,
hsa-miR-665, hsa-miR-645, hsa-miR-637, hsa-miR-191-5p, hsa-miR-491-5p, hsa-let-7c-5p, hsa-miR-1183, hsa-miR-550a-5p, hsa-miR-30e-5p, hsa-miR-374a-5p, hsa-miR-17-3p, hsa-miR-454-3p, hsa-miR-361-5p, hsa-miR-520a-3p, hsa-miR-200b-3p, hsa-let-7f-1-3p, hsa-miR-184, hsa-miR-96-3p, hsa-miR-362-5p, hsa-miR-610, hsa-miR-487b-3p, hsa-miR-374a-3p, hsa-miR-635, hsa-miR-1263, hsa-miR-513a-5p,
hsa-miR-346, hsa-let-7f-5p, hsa-let-7b-5p, hsa-miR-196a-3p, hsa-miR-141-3p, hsa-miR-98-5p, hsa-miR-197-3p, hsa-miR-629-3p, hsa-miR-21-3p, hsa-miR-141-5p, hsa-miR-298, hsa-miR-190a-5p, hsa-miR-15b-3p, hsa-miR-375-3p, hsa-miR-125b-5p, hsa-miR-218-5p, hsa-miR-660-5p, hsa-miR-146b-5p, hsa-miR-483-5p, hsa-miR-4286, hsa-miR-135b-3p, hsa-miR-486-5p, hsa-miR-518f-3p, hsa-miR-369-3p, hsa-miR-518f-5p,
hsa-miR-7-5p, hsa-miR-450b-5p, hsa-miR-28-3p, hsa-miR-132-3p, hsa-miR-30d-5p, hsa-miR-640, hsa-miR-1234-3p, hsa-miR-614, hsa-miR-18a-3p, hsa-miR-942-5p, hsa-miR-1285-3p, hsa-miR-433-3p, hsa-miR-593-3p, hsa-miR-136-5p, hsa-miR-106a-5p, hsa-miR-34a-5p, hsa-miR-99a-5p, hsa-miR-151a-3p, hsa-miR-135b-5p, hsa-miR-183-5p, hsa-miR-525-3p, hsa-miR-15a-5p, hsa-miR-499a-3p, hsa-miR-511-5p, hsa-miR-1276,
hsa-miR-885-5p, hsa-miR-193a-3p, hsa-miR-18b-5p, hsa-miR-371a-5p, hsa-miR-9-3p, hsa-miR-30c-5p, hsa-miR-361-3p, hsa-miR-130a-5p, hsa-miR-202-3p, hsa-miR-505-3p, hsa-miR-187-5p, hsa-miR-521, hsa-miR-29c-5p, hsa-miR-139-5p, hsa-miR-29b-3p, hsa-miR-222-3p, hsa-miR-34b-3p, hsa-miR-208a-3p, hsa-miR-551b-3p, hsa-miR-520h, hsa-miR-186-5p, hsa-miR-221-3p, hsa-miR-203a-3p, hsa-miR-518a-3p, hsa-miR-663a,
hsa-let-7g-5p, hsa-miR-323a-3p, hsa-miR-532-5p, hsa-miR-320a-3p, hsa-miR-150-3p, hsa-miR-658, hsa-miR-340-3p, hsa-miR-1973, hsa-miR-362-3p, hsa-miR-30e-3p, hsa-miR-195-5p, hsa-miR-302c-3p, hsa-miR-664a-3p, hsa-miR-659-3p, hsa-miR-126-3p, hsa-miR-519c-5p, hsa-miR-488-3p, hsa-miR-484, hsa-miR-432-5p, hsa-miR-127-3p, hsa-miR-627-5p, hsa-miR-654-3p, hsa-miR-93-5p, hsa-miR-22-3p, hsa-miR-574-3p,
hsa-miR-744-5p, hsa-miR-644a, hsa-miR-142-5p, hsa-miR-520c-3p, hsa-miR-510-5p, hsa-miR-520g-3p, hsa-miR-133a-3p, hsa-miR-576-3p, hsa-miR-423-3p, hsa-miR-422a, hsa-let-7b-3p, hsa-miR-527, hsa-miR-518d-3p, hsa-miR-652-3p, hsa-miR-21-5p, hsa-miR-523-3p, hsa-let-7d-3p, hsa-miR-148b-3p, hsa-miR-1184, hsa-miR-20a-5p, hsa-miR-490-3p, hsa-miR-1271-5p, hsa-miR-556-5p, hsa-miR-200a-3p, hsa-miR-200b-5p,
hsa-miR-30a-5p, hsa-miR-342-3p, hsa-miR-1238-3p, hsa-miR-376c-3p, hsa-miR-451a, hsa-miR-192-3p, hsa-miR-182-5p, hsa-miR-483-3p, hsa-miR-330-5p, hsa-miR-200c-3p, hsa-miR-144-5p, hsa-miR-22-5p, hsa-miR-412-3p, hsa-miR-1292-5p, hsa-miR-224-3p, hsa-miR-379-3p, hsa-miR-134-5p, hsa-miR-411-5p, hsa-miR-23b-3p, hsa-miR-516a-3p, hsa-miR-1323, hsa-miR-632, hsa-miR-122-5p, hsa-miR-409-3p, hsa-miR-579-3p,
hsa-miR-196a-5p, hsa-miR-140-5p, hsa-miR-648, hsa-miR-181b-5p, hsa-miR-378a-3p, hsa-miR-639, hsa-miR-382-5p, hsa-miR-383-5p, hsa-miR-30d-3p, hsa-miR-498-5p, hsa-miR-500a-3p, hsa-miR-429, hsa-miR-1915-3p, hsa-miR-10a-5p, hsa-miR-508-3p, hsa-miR-1207-5p, hsa-miR-10b-5p, hsa-miR-301a-3p, hsa-miR-519e-5p, hsa-miR-425-3p, hsa-miR-125b-2-3p, hsa-miR-572, hsa-miR-139-3p, hsa-miR-324-3p, hsa-miR-545-3p,
hsa-miR-204-5p, hsa-miR-760, hsa-miR-515-5p, hsa-miR-542-3p, hsa-miR-485-3p, hsa-miR-519d-3p, hsa-miR-24-1-5p, hsa-miR-25-3p, hsa-miR-206, hsa-miR-205-5p, hsa-miR-145-5p, hsa-miR-1-3p, hsa-miR-217-5p, hsa-miR-376a-3p, hsa-miR-517c-3p, hsa-miR-675-5p, hsa-miR-628-5p, hsa-miR-181a-5p, hsa-miR-1246, hsa-miR-330-3p, hsa-miR-605-5p, hsa-miR-124-3p, hsa-miR-1249-3p, hsa-miR-16-1-3p, hsa-miR-762,
hsa-miR-20b-5p, hsa-miR-296-5p, hsa-miR-622, hsa-miR-326, hsa-miR-193b-3p, hsa-miR-517b-3p, hsa-miR-27a-3p, hsa-miR-1248, hsa-miR-223-3p, hsa-miR-486-3p, hsa-miR-31-5p, hsa-miR-214-3p, hsa-miR-1290, hsa-miR-15b-5p, hsa-miR-92a-2-5p, hsa-miR-181d-5p, hsa-miR-27b-3p, hsa-miR-646, hsa-miR-106b-5p, hsa-miR-940, hsa-miR-378a-5p, hsa-miR-518c-5p, hsa-miR-29c-3p, hsa-miR-517-5p, hsa-miR-26a-5p,
hsa-miR-1228-3p, hsa-miR-9-5p, hsa-miR-493-3p, hsa-miR-410-3p, hsa-miR-196b-5p, hsa-miR-381-3p, hsa-miR-133b, hsa-miR-320c, hsa-miR-374b-5p, hsa-miR-28-5p, hsa-miR-338-3p, hsa-miR-19a-3p, hsa-miR-340-5p, hsa-miR-875-5p, hsa-miR-642b-3p, hsa-let-7e-5p, hsa-miR-29b-2-5p, hsa-miR-518b, hsa-miR-224-5p, hsa-miR-363-3p, hsa-miR-100-5p, hsa-miR-638, hsa-miR-376b-3p, hsa-miR-424-5p, hsa-miR-129-1-3p,
hsa-miR-92a-3p, hsa-miR-874-3p, hsa-miR-143-3p, hsa-miR-126-5p, hsa-miR-494-3p, hsa-miR-299-5p, hsa-miR-543, hsa-miR-10b-3p, hsa-miR-30b-5p, hsa-miR-107, hsa-miR-924, hsa-miR-29b-1-5p, hsa-miR-154-5p, hsa-miR-335-3p, hsa-miR-335-5p, hsa-miR-146a-5p, hsa-miR-520d-5p, hsa-miR-33a-5p, hsa-miR-766-3p, hsa-miR-92a-1-5p, hsa-miR-29a-3p, hsa-miR-590-5p, hsa-miR-328-3p, hsa-miR-191-3p, hsa-miR-140-3p,
hsa-miR-1233-3p, hsa-miR-499a-5p, hsa-miR-135a-3p, hsa-miR-939-5p, hsa-miR-373-3p, hsa-miR-103a-3p, hsa-miR-342-5p, hsa-miR-516b-3p, hsa-miR-518e-3p, hsa-miR-101-3p, hsa-miR-423-5p, hsa-miR-27a-5p, hsa-miR-17-5p, hsa-miR-452-5p, hsa-miR-130a-3p, hsa-miR-618, hsa-miR-625-5p, hsa-miR-194-5p, hsa-miR-16-2-3p, hsa-miR-92b-3p, hsa-miR-92b-5p, hsa-let-7a-5p, hsa-miR-577, hsa-miR-199a-3p, hsa-miR-921,
hsa-miR-532-3p, hsa-miR-19b-3p, hsa-miR-424-3p, hsa-miR-570-3p, hsa-miR-485-5p, hsa-miR-583, hsa-miR-629-5p, hsa-miR-519a-3p, hsa-miR-619-5p, hsa-miR-151a-5p, hsa-miR-765, hsa-miR-558, hsa-miR-215-5p, hsa-miR-182-3p, hsa-miR-425-5p, hsa-miR-26b-5p, hsa-miR-199a-5p, hsa-miR-32-5p
